NKX2-1 (NK2 homeobox 1)
Homo sapiens, ChEA3 tissue library, muscle

Content: genes co-expressed with the factor in samples of this tissue

Co-expressed genes (300):
IRS4 RP6-24A23.6 MNX1 GSTM3P1 DLX4 RP5-862P8.2 PRSS30P SPDYC SFTA3 ZIC5 CKMT1B BARHL2 FOXB1 GLA DMBX1 RPS2 FANCI HMX2 EXO1 MAP7D2 UTF1 CARMIL3 CDC7 FANCD2 PDX1
NKX2-2 NUP210 RBM11 NKX2-8 FOXC1 HOXD13 GFI1 CKMT1A RADX ZIC2 RFC5 CSNK1E FOXG1 SMC1A MYT1 CBY2 P2RX2 LARGE2 SCML1 CRYGD FANCA CALCB RP11-746P2.3 USP1 NCAPG2
PARP1 CDC25A CDC45 CDT1 SLAIN1 HOXD10 ERO1B CD19 E2F2 RHBDL3 DDX12P AP000936.1 EEF1G DHFR PRR14 RP11-819M15.2 EME1 BLM PYGL RNF138 DTL BEX5 NCAPD3 NUP205 DDX11
PRDM13 GLB1L2 NUP62CL TP73 PLAC1 H2BW1 ARF1 BCOR MYBL2 PMAIP1 RFC2 BEND4 RPS4X NKX2-4 RNASEH2A NMU RP11-22B23.1 ZWINT ANKRD34B TIMELESS RFC3 CAMKV RAD54L CDK2 CDC6
SCML2 ASF1B HAUS6 RP11-599J14.2 SLC25A35 RPL4 HOXB9 HMX1 ZIC3 FOXRED2 RDM1 E2F6P4 HEY1 ACAD11 MCM3 CHTF18 MCM4 MAD2L1 UPF3B PRC1 GLO1 MMD2 AGK MAP7 RECQL4
TICRR HOXA5 RAD51AP1 MZT1 ZBTB33 TMEM106C SYNGR4 SEPTIN3 LIG1 SPINK2 DONSON GRID2IP LBR ALG6 ATAD5 PCNA FAM199X HMGN2 NEMP1 NUP133 EN2 DARS2 RPL7A RRP1B MOSPD1
PKMYT1 KLRG2 IQGAP3 MCM10 COCH RAB6D NUSAP1 DCLRE1A AC007919.18 MCM2 RFC4 YWHAE GDI1 CASP2 HDAC1 SRP9 TROAP DSN1 FANCG HPRT1 SP9 RBBP4 EMX1 BRCA1 HMGN1
PRSS16 RPL36A SLC27A2 TCF19 POU4F1 POLE NKRF DUSP9 SMIM45 ASNS RBBP7 MAPK8IP2 H1-0 MAGEB2 RHPN1 ZNF24 SHISA8 CDCA5 RUMY4 YARS1 TCOF1 GPR180 AC091654.7 NCAPH SNX10
GTPBP3 ERCC6L PABIR2 VHL POM121L2 RPRD1A GINS1 FBXO5 PAX9 LMX1B RRM2P3 RPL39 BARX2 CBS MCM7 POU3F2 PRPS1 RPA2 RCCD1 MDC1 RHOXF1P3 NR5A1 SERBP1 PHGDH SASS6
SLC35B4 SMC4 CENPU NCAPH2 MIS18A PHF8 FEN1 RNF40 TUBG1 EDARADD PRELID1P1 BORA POLA2 RUMY2 FIGNL1 GLDC GRK6 CDK1 CCSAP NUCKS1 CRYGFP AC254560.1 CENPH ARRB2 HNRNPA1
RP11-889L3.4 RRM1 KNTC1 PKN3 TAF5L TOMM20 ZNF503 C1orf35 UBE2T ESPL1 NUF2 IPO9 RPL8 CLPSL2 RBM26 RPL7L1 KIF22 SNRPB RAC3 E2F1 ASNSP1 TTF2 DIS3 SDE2 POLD3
HOOK1 NEFM TUBB8B FOXM1 MAGEB18 PTGES3 CNOT6 INTS14 DEPDC1 CKB HELLS CRHR1 FMR1 LRCH2 MRE11 HASPIN FLT4 GNAZ GPRASP2 HBQ1 HMGN2P31 PPP1R8 CDCA7 ARHGAP19 GPR27
